Organism: Homo sapiens
Source: miEAA, miRTarBase mature

microRNAs (87):
- hsa-miR-5100
- hsa-miR-3613-3p
- hsa-miR-5688
- hsa-miR-6499-3p
- hsa-miR-570-3p
- hsa-let-7e-5p
- hsa-miR-4668-5p
- hsa-miR-4777-5p
- hsa-miR-194-3p
- hsa-miR-7-1-3p
- hsa-miR-519b-5p
- hsa-miR-4325
- hsa-miR-526a-5p
- hsa-miR-3153
- hsa-miR-4433b-3p
- hsa-miR-4769-5p
- hsa-miR-676-3p
- hsa-miR-1914-5p
- hsa-miR-25-3p
- hsa-miR-548n
- hsa-miR-16-5p
- hsa-miR-145-3p
- hsa-miR-92a-3p
- hsa-miR-548ac
- hsa-miR-6840-3p
- hsa-miR-3942-3p
- hsa-miR-338-5p
- hsa-miR-130b-5p
- hsa-miR-8054
- hsa-miR-650
- hsa-miR-92b-3p
- hsa-miR-518f-5p
- hsa-miR-5009-3p
- hsa-miR-32-5p
- hsa-miR-505-3p
- hsa-miR-4654
- hsa-miR-6508-3p
- hsa-miR-2355-3p
- hsa-miR-7703
- hsa-miR-1827
- hsa-miR-520g-5p
- hsa-miR-4695-5p
- hsa-miR-4726-5p
- hsa-miR-34a-5p
- hsa-miR-523-5p
- hsa-miR-548at-3p
- hsa-miR-548k
- hsa-miR-504-3p
- hsa-miR-6511a-5p
- hsa-miR-4648
- hsa-miR-367-3p
- hsa-miR-548av-5p
- hsa-miR-4640-5p
- hsa-miR-6086
- hsa-miR-3612
- hsa-miR-520c-5p
- hsa-miR-527
- hsa-miR-1233-5p
- hsa-miR-455-3p
- hsa-miR-205-3p
- hsa-miR-518a-5p
- hsa-miR-522-5p
- hsa-miR-542-3p
- hsa-miR-495-3p
- hsa-miR-518e-5p
- hsa-miR-519c-5p
- hsa-miR-3614-3p
- hsa-miR-1910-3p
- hsa-miR-4257
- hsa-miR-519a-5p
- hsa-miR-6516-5p
- hsa-miR-4433a-3p
- hsa-miR-6778-5p
- hsa-miR-363-3p
- hsa-miR-548ay-3p
- hsa-miR-3651
- hsa-miR-6739-5p
- hsa-miR-500a-5p
- hsa-miR-299-3p
- hsa-miR-8066
- hsa-miR-7-2-3p
- hsa-miR-377-5p
- hsa-miR-4504
- hsa-miR-2467-3p
- hsa-miR-665
- hsa-miR-6733-5p
- hsa-miR-518d-5p

microRNA set: CDC5L
